Relations of Homo sapiens CT45A7 in curated interaction databases, through Pathway Commons

CT45A7 interacts with SDCBP2 (IntAct) [PMID 31515488].